melanoma (part 1 of 3)
Mus musculus, Rat Genome Database disease ontology annotations

A cell type cancer that has material basis in abnormally proliferating cells derives from melanocytes which are found in skin, the bowel and the eye.

Identifier: DOID:1909
Synonyms: Malignant Melanoma; malignant melanomas; Malignant Melanoma, Somatic; melanomas; naevocarcinoma
Parent terms: is a cell type cancer; is a Nevi and Melanomas
Child terms with annotated genes: melanoma and neural system tumor syndrome (1); amelanotic melanoma (1); uveal melanoma (797); familial melanoma (13); skin melanoma (57); Skin/Hair/Eye Pigmentation, Variation In, 3 (1); Experimental Melanoma (23); Melanoma-Pancreatic Cancer Syndrome (1)
Further genes annotated only to more specific terms: 393
Evidence codes: EXP inferred from experiment; IAGP association of genotype and phenotype; IEP expression pattern; IMP mutant phenotype; ISO sequence orthology

Genes annotated directly (501):
- a: ISO from CTD PMID:18488027
- Cox10: ISO from ClinVar PMID:22592081
- Surf1 (surfeit gene 1): ISO from ClinVar PMID:10558868
- Ngfr: ISO from CTD PMID:30339727
- Il17d: severity, IMP PMID:31244826
- Fbn1: ISO from ClinVar PMID:10533071
- Sf1: ISO from ClinVar; ISO from CTD PMID:22535842
- Sh3bp2: ISO from ClinVar PMID:28492532
- Mars1: ISO from ClinVar PMID:25741868
- Pnpla8: ISO from ClinVar PMID:25741868
- Vldlr: ISO from ClinVar PMID:25741868
- Dnajc1 (DnaJ heat shock protein family (Hsp40) member C1): ISO from CTD PMID:22535842
- Casp8: ISO from CTD PMID:18563783
- Irf2bp2: ISO from ClinVar PMID:25741868
- Mapk14: ISO from ClinVar | ameliorates, IMP PMID:29907597
- Mpst: ISO from CTD PMID:25205294
- Rnaseh1: ISO from ClinVar PMID:25741868
- Polr3a: ISO from ClinVar PMID:16199547
- Col6a2: ISO from ClinVar PMID:12840783
- Dhcr7: ISO from ClinVar PMID:24813812
- Terc: ISO PMID:14654933; ISO PMID:25231748
- Ptpn11: ISO from ClinVar PMID:25741868
- Cav1: disease progression, ISO PMID:22134245
- Aldh18a1: ISO from ClinVar PMID:25741868
- B3gat3: ISO from ClinVar PMID:25741868
- Ifnb1: ISO from CTD PMID:16928243
- Cep104: ISO from ClinVar PMID:25741868
- Ptprt: ISO from ClinVar PMID:25393105
- Mitf: ISO from ClinVar PMID:10578055; ISO PMID:15103749; ISO from ClinVar PMID:22012259; 1 more
- Glo1: ISO from CTD PMID:20093988
- Cib2: ISO from ClinVar PMID:24033266
- Notch1: ISO from ClinVar PMID:15472075
- Eln: ISO from ClinVar | disease progression, ISO PMID:11979070; ISO PMID:19032378
- Elac2: ISO from ClinVar PMID:16199547
- Ret: ISO from ClinVar PMID:25741868
- Mc1r: ISO PMID:17434924; ISO from ClinVar PMID:17616515; ISO from CTD PMID:19578364; 1 more
- Tcf3: ISO from ClinVar PMID:17576681
- Lonp1: ISO from ClinVar PMID:28492532
- Rpgr: ISO from ClinVar PMID:24033266
- Myd88 (myeloid differentiation primary response gene 88): treatment, IMP PMID:20823152
- Kdm4a: ISO from CTD PMID:29438700
- Tpo (thyroid peroxidase): ISO from ClinVar PMID:11061528
- Crkl: ISO from ClinVar PMID:25741868
- Morc2a: ISO from ClinVar PMID:17576681
- Lxn: ISO from CTD PMID:17145863
- Itpr1: ISO from ClinVar PMID:25741868
- Ptk2b: ISO from ClinVar; ISO from CTD PMID:19718025
- Mmp8 (matrix metallopeptidase 8): ISO from CTD PMID:19330028
- Phka2: ISO from ClinVar PMID:17689125
- Cd274: ISO from CTD PMID:20143437
- Ankrd26: ISO from ClinVar PMID:25741868
- F12: ISO from ClinVar PMID:17576681
- Rai1: ISO from ClinVar; ISO from CTD PMID:22535842
- Pigg: ISO from ClinVar PMID:28492532
- Pip4k2a: ISO from ClinVar; ISO from CTD PMID:22535842
- Map2k2: ISO from ClinVar; ISO from CTD PMID:22197931; ISO from ClinVar PMID:24265153
- S100a4: ISO from CTD PMID:29179997
- Capn1: ISO from CTD PMID:22535842
- Zfp438: ISO from CTD PMID:22535842
- Gjb2: ISO from ClinVar PMID:12792423
- Cst6: ISO from CTD PMID:22535842
- Sptbn2: ISO from ClinVar PMID:25741868
- Sox2: disease progression, ISO PMID:21410764
- Slc15a2: ISO from ClinVar; ISO from CTD PMID:22842228
- Ehmt1: ISO from ClinVar PMID:25741868
- Ercc2: ISO from ClinVar PMID:15982307; ISO from ClinVar PMID:24728327 | disease progression, ISO PMID:21390047
- Diaph1: ISO from ClinVar PMID:24033266
- Map3k9 (mitogen-activated protein kinase kinase kinase 9): ISO from ClinVar; ISO from CTD PMID:22197930
- Ephx3: ISO from CTD PMID:16778180
- Arnt: ISO from CTD PMID:21983785
- Epb41 (erythrocyte membrane protein band 4.1): ISO from ClinVar; ISO from CTD PMID:17145863
- Atrn: ISO from ClinVar PMID:25741868
- Ptgs2: ISO from CTD PMID:17145863
- Clcn2: ISO from ClinVar PMID:25741868
- Rigi: ISO from ClinVar PMID:25741868
- Gpd1 (glycerol-3-phosphate dehydrogenase 1 (soluble)): ISO from ClinVar PMID:28492532
- Itga7: ISO from ClinVar PMID:24033266
- Crybg1: ISO from ClinVar; ISO from CTD PMID:22402438
- Depdc5: ISO from ClinVar PMID:16199547
- Ctps1: ISO from ClinVar PMID:25741868
- Adcy10 (adenylate cyclase 10): ISO from ClinVar PMID:25741868
- Eng: treatment, IMP PMID:23076642
- Kit: ISO from ClinVar PMID:15790786 | disease progression, ISO PMID:9310959
- Kansl1: ISO from ClinVar PMID:25741868
- Cdk2: ISO from CTD PMID:21559390
- Clu: ISO from ClinVar; ISO from CTD PMID:15955107
- Ctcf (CCCTC-binding factor): ISO from ClinVar PMID:25741868
- Nup205: ISO from ClinVar PMID:25741868
- Pramex1: ISO from CTD PMID:16179254; ISO PMID:27505074; ISO PMID:9047241
- Gnaq: ISO from ClinVar PMID:1328859; ISO from CTD PMID:23432625; ISO from ClinVar PMID:23656586
- Ccdc88c: ISO from ClinVar PMID:23042809
- Aars2 (alanyl-tRNA synthetase 2, mitochondrial): ISO from ClinVar PMID:25741868
- Wnk4: ISO from ClinVar PMID:25741868
- Pdcd1: ISO from CTD PMID:21802280 | treatment, IMP PMID:27760326
- Ifna (interferon alpha complex region): EXP from CTD PMID:15304625
- Mtmr2: ISO from ClinVar PMID:25741868
- Sptan1: ISO from ClinVar PMID:25741868
- Itch: ISO from ClinVar PMID:25741868
- Sod2: ISO PMID:8541726
- Hpse: ISO from ClinVar; ISO from CTD PMID:22240343
- Atm: ISO from ClinVar PMID:10677309; ISO from CTD PMID:21983787
- Chek2: ISO from ClinVar PMID:10617473
- Khdrbs2: ISO from CTD PMID:21499247
- Ctr9: ISO from ClinVar PMID:25741868
- Ddr2: ameliorates, IAGP PMID:24293323
- Cyp2d22: ISO from ClinVar PMID:15159443
- Ndrg1: ISO from CTD PMID:15341671
- Kdm7a: ISO PMID:22143793
- Nfkbie: ISO from ClinVar; ISO from CTD PMID:26343386
- Ep300: ISO from CTD PMID:23698071
- Trp53: ISO from ClinVar; ISO from ClinVar PMID:10064694; ISO from ClinVar PMID:10411893; 15 more
- Fasn: ISO from ClinVar; ISO from CTD PMID:18770866
- Gstp1: ISO PMID:23568549
- Dnajc15: ISO from ClinVar; ISO from CTD PMID:17145863
- Cdkn1c: ISO from ClinVar; ISO from CTD PMID:17145863
- Cdk4 (cyclin dependent kinase 4): ISO from ClinVar PMID:11756559
- Aurka (aurora kinase A): ISO from CTD PMID:22535842
- C6 (complement component 6): ISO from ClinVar PMID:16199547
- Hs3st5 (heparan sulfate (glucosamine) 3-O-sulfotransferase 5): ISO from CTD PMID:22535842
- Socs1: ameliorates, IMP PMID:19469017
- Kif22: ISO from ClinVar PMID:28492532
- Neb: ISO from ClinVar PMID:25203624
- Grhl2: ISO from ClinVar PMID:24033266
- Slc39a12 (solute carrier family 39 (zinc transporter), member 12): ISO from ClinVar; ISO from CTD PMID:22535842
- Pole: ISO from ClinVar PMID:24788313
- Cdc14a: ISO from ClinVar PMID:24033266
- Esr1: severity, ISO PMID:19153340
- Trp53bp2: ISO from ClinVar PMID:28492532
- Map3k6: ISO from ClinVar PMID:25741868
- Lta (lymphotoxin A): ISO from ClinVar | disease progression, ISO PMID:9182821
- Ift172: ISO from ClinVar PMID:25741868
- Cul3: ISO from CTD PMID:22535842
- Pigt: ISO from ClinVar PMID:25741868
- Dscaml1: ISO from ClinVar PMID:25741868
- Ift38: ISO from ClinVar PMID:16199547
- Dcbld1: ISO from ClinVar; ISO from CTD PMID:22535842
- Tas2r135: ISO from CTD PMID:21499247
- Vps33b: ISO from ClinVar PMID:25741868
- Pparg: ISO from CTD PMID:14512786
- Tspyl4: ISO from CTD PMID:22535842
- Zfp831 (zinc finger protein 831): ISO from ClinVar; ISO from CTD PMID:21499247
- Coq9: ISO from ClinVar PMID:16199547
- Pum1 (pumilio RNA-binding family member 1): ISO from ClinVar PMID:25741868
- Cdkn1a: ISO from ClinVar; ISO PMID:22311377; ISO PMID:9194578
- Myo7a: ISO from ClinVar PMID:16199547; ISO from CTD PMID:22535842
- Ccnf: ISO from ClinVar PMID:25741868
- Braf: IAGP from MouseDO; ISO PMID:16424035; ISO from ClinVar PMID:17551924; 2 more | onset, ISO PMID:25623140 | treatment, ISO PMID:22319199
- C3 (complement component 3): ISO from ClinVar | treatment, IEP PMID:17146472
- Plcb4 (phospholipase C, beta 4): ISO from ClinVar; ISO from CTD PMID:21499247
- Hoxd12: ISO from CTD PMID:16778180
- Hras: ISO from CTD PMID:30619488
- Nlrp1a: ISO from ClinVar PMID:25741868
- Scn1b: ISO from ClinVar PMID:17576681
- Ggt1: disease progression, ISO PMID:6120756
- Lrrk2 (leucine-rich repeat kinase 2): ISO from ClinVar PMID:16172858
- Cth: ISO from ClinVar; ISO from CTD PMID:25205294
- Atp7a: ISO from ClinVar PMID:25741868
- Ncor2: ISO from ClinVar PMID:25741868
- Qpct: ISO from ClinVar; ISO from CTD PMID:17145863
- Akr1b10: ISO from CTD PMID:21499247
- Cplane1: ISO from ClinVar PMID:25741868
- Nbea: ISO from ClinVar PMID:25741868
- Ptch1: ISO from ClinVar PMID:28492532
- Spata7: ISO from ClinVar PMID:25741868
- Lacc1: ISO from ClinVar PMID:25741868
- Csf3: ISO from ClinVar; ISO from CTD PMID:16120623
- Gab2: ISO from CTD PMID:22535842
- Iqch: ISO from CTD PMID:22535842
- Arl2: ISO from CTD PMID:22535842
- Ndufv3: ISO from ClinVar PMID:24033266
- Col6a1: ISO from ClinVar PMID:25741868
- Tns2: ISO from ClinVar PMID:28492532
- Tyr: ISO from CTD PMID:18488027; ISO PMID:22834951 | disease progression, ISO PMID:8609659
- Tnc (tenascin C): ISO from ClinVar; ISO from CTD PMID:22842228
- Pax6: ISO from ClinVar; ISO from CTD PMID:16778180
- Dlg2: ISO from CTD PMID:22535842
- Nras: ISO from ClinVar PMID:10821536; ISO from ClinVar PMID:12727991; ISO from CTD PMID:22535842; 1 more
- Ager: treatment, ISO PMID:15009731
- Ccdc63: ISO from ClinVar; ISO from CTD PMID:21499247
- Fas: ISO from ClinVar | susceptibility, ISO PMID:16538172
- Rax (retina and anterior neural fold homeobox): ISO from CTD PMID:16778180
- Pex16: ISO from ClinVar PMID:28492532
- Ifng: ISO from CTD PMID:9794839
- Col7a1: ISO from ClinVar PMID:19814614
- Mllt10 (myeloid/lymphoid or mixed-lineage leukemia; translocated to, 10): ISO from ClinVar; ISO from CTD PMID:22535842
- Rhob: ISO PMID:12606940
- Klrb1a: ISO from CTD PMID:17295095
- Slc35g2: ISO from CTD PMID:16778180
- Ercc1: ISO from ClinVar; ISO from CTD PMID:21722328
- Piga (phosphatidylinositol glycan anchor biosynthesis, class A): ISO from ClinVar PMID:10087994
- Septin9: ISO from ClinVar PMID:25741868
- Mtap: ISO from CTD PMID:19578364
- Lamb2: ISO from ClinVar PMID:20556798
- Hdac6: ISO from ClinVar; ISO from CTD PMID:22535842
- Col1a2: ISO from ClinVar PMID:25741868
- S1pr2: ISO from ClinVar PMID:28492532
- Fras1: ISO from ClinVar PMID:25741868
- Ercc5: disease progression, ISO PMID:21390047
- Duox2: ISO from ClinVar PMID:33631011
- Sec24d: ISO from ClinVar PMID:25741868
- Tlk2: ISO from ClinVar PMID:25741868
- Trip11: ISO from ClinVar PMID:25741868
- Ift81: ISO from ClinVar PMID:25741868
- Sdhb: ISO from ClinVar PMID:16258955
- H2-Aa: susceptibility, ISO PMID:16433795
- Abcb5: ISO from ClinVar; ISO from CTD PMID:15899824
- Utp4: ISO from ClinVar PMID:28492532
- Amigo2: treatment, IMP PMID:26553931
- mt-Nd1 (NADH dehydrogenase 1, mitochondrial): ISO from ClinVar PMID:25741868
- Sptb: ISO from ClinVar PMID:25741868
- Col11a1: ISO from ClinVar PMID:25073711
- Ehmt2: disease progression, ISO PMID:24658378
- Hk1 (hexokinase 1): ISO from ClinVar PMID:25741868
- Tnf: ISO from CTD PMID:10379864
- Gpha2: ISO from CTD PMID:22535842
- Vdr: disease progression, ISO PMID:10690530 | severity, ISO PMID:19105801
- Tlr4: ISO from ClinVar; ISO PMID:22552381; ISO from CTD PMID:22842228
- Ier2: disease progression, ISO PMID:34611309
- Meltf: ISO from ClinVar; ISO from CTD PMID:16704991
- Echdc1: ISO from CTD PMID:22535842
- Chi3l1: severity, ISO PMID:16456816
- Gpam (glycerol-3-phosphate acyltransferase, mitochondrial): ISO from CTD PMID:22535842
- Col4a1: ISO from ClinVar PMID:17078022
- Ptprk: ISO from CTD PMID:22535842
- Exo1: ISO from ClinVar PMID:28492532
- Sbds: ISO from ClinVar PMID:25741868
- Pmel: ISO from ClinVar; ISO from CTD PMID:26640592
- Hbb-b1: ISO from ClinVar PMID:1353069
- Mapk1: ISO from ClinVar | treatment, ISO PMID:28976960
- Kif18b: ISO from ClinVar; ISO from CTD PMID:31617652
- Pts: ISO from ClinVar PMID:36313470
- Retreg1: ISO from ClinVar PMID:25741868
- Mylk3: ISO from ClinVar PMID:25741868
- Aldh1a3: ISO from CTD PMID:31580832
- Ddit4l: ISO from CTD PMID:16778180
- Rtel1: ISO PMID:25231748
- Sipa1: ISO from ClinVar; ISO from CTD PMID:22535842
- Washc5: ISO from ClinVar PMID:25741868
- Cp: ISO from CTD PMID:23792645
- Nt5dc1: ISO from CTD PMID:22535842
- Setdb1: ISO from ClinVar; ISO from CTD PMID:21983785 | severity, ISO PMID:24673285
- Nfkb1: ISO PMID:17492467
- Slc45a2: ISO from CTD PMID:18563784
- Phkg2: ISO from ClinVar PMID:28492532
- Erbb4: ISO from ClinVar; ISO from CTD PMID:19718025
- Fasl: ISO from CTD PMID:16487513 | susceptibility, ISO PMID:16538172
- Bap1 (Brca1 associated protein 1): ISO from ClinVar PMID:28492532
- Spg11: ISO from ClinVar PMID:19466474
- Lck: ISO from ClinVar PMID:25741868
- Ryr2: ISO from ClinVar PMID:25741868
- Xrcc3 (X-ray repair complementing 3): ISO from CTD PMID:11059748; ISO from GAD PMID:15118671
- Mlana: ISO from CTD PMID:26640592
- Rfx6: ISO from CTD PMID:22535842
- Stip1: ISO from CTD PMID:22535842
- Ifna1: ISO from CTD PMID:15176220
- Hdac2: ISO from ClinVar; ISO from CTD PMID:22535842
- Ifna2 (interferon alpha 2): ISO from CTD PMID:11135225
- Ubr4: ISO from ClinVar PMID:25741868
- Adamts20: ISO from ClinVar; ISO from CTD PMID:21559390
- Gdf15: ISO from CTD PMID:17145863
- Prss23 (serine protease 23): ISO from CTD PMID:22535842
- Scn10a: ISO from ClinVar PMID:25741868
- Cfap418: ISO from ClinVar PMID:28492532
- Rin1 (Ras and Rab interactor 1): ISO from ClinVar; ISO from CTD PMID:22535842
- Gaa: ISO from ClinVar PMID:25741868
- Als2: ISO from ClinVar PMID:28492532
- Pten (phosphatase and tensin homolog): ISO from ClinVar PMID:10866302; ISO from CTD PMID:10978354; ISO from ClinVar PMID:10978354; 1 more
- Otof: ISO from ClinVar PMID:18381613
- Kdr: ISO PMID:21730877; ISO from ClinVar PMID:25148578 | disease progression, ISO PMID:15714119 | treatment, IMP PMID:12415261
- Pcdhb16: ISO from CTD PMID:21499247
- Brd4: ISO from ClinVar; ISO PMID:23950209
- Triobp: ISO from ClinVar PMID:25741868
- Vegfc: ISO from CTD PMID:17562445
- Icam1: ISO from ClinVar | disease progression, ISO PMID:8599446
- Adamts9: ISO from ClinVar PMID:25741868
- Lama1: ISO from ClinVar PMID:25741868
- Fhip2a: ISO from ClinVar; ISO from CTD PMID:22535842
- Hikeshi (heat shock protein nuclear import factor): ISO from CTD PMID:22535842
- Slx4: ISO from ClinVar PMID:17576681
- Acot9: ISO from ClinVar PMID:25741868
- Coasy: ISO from ClinVar PMID:25741868
- Syt4 (synaptotagmin IV): ISO from CTD PMID:21499247
- Tcn2: ISO from ClinVar PMID:25741868
- Eif4g1: ISO from ClinVar PMID:25741868
- Nuf2: disease progression, ISO PMID:27237743
- Ppp1r14b: ISO from CTD PMID:22535842
- Atrx: disease progression, ISO PMID:24468746
- Acd: ISO from ClinVar PMID:28492532
- Nadk2: ISO from ClinVar PMID:28492532
- Ankrd11: ISO from ClinVar PMID:25741868
- Sbf2: ISO from ClinVar PMID:28492532
- Myh3: ISO from ClinVar PMID:25741868
- Serpinb6a: ISO from ClinVar PMID:20451170
- Fyb1: ISO from ClinVar PMID:25741868
- Rnaseh2c: ISO from ClinVar PMID:25500883
- Mgmt: ISO from ClinVar; ISO PMID:20182810
- Pik3cd: ISO from ClinVar PMID:25741868
- Col2a1: ISO from CTD PMID:16778180; ISO from ClinVar PMID:28492532
- Ptgs1: ISO from ClinVar PMID:25741868
- Lrrc56: ISO from ClinVar; ISO from ClinVar PMID:11150980
- Brd2: ISO PMID:23950209; ISO from ClinVar PMID:28492532
- Ppard: ISO from CTD PMID:28962521
- Bsg: ISO from ClinVar; ISO from CTD PMID:36574092
- Vps45: ISO from ClinVar PMID:25741868
- Phyh: ISO from ClinVar PMID:17576681
- Gpt2: ISO from ClinVar PMID:25741868
- Rnaset2a: ISO from ClinVar; ISO PMID:27014725
- Kdm4b: ISO from ClinVar; ISO from CTD PMID:29438700
- Pax4: ISO from CTD PMID:18949370
- Rac2: ISO from ClinVar; ISO from CTD PMID:17145863
- Dsp: ISO from ClinVar PMID:16199547
- Rlim: ISO from ClinVar PMID:25741868
- Atp2c1: ISO from ClinVar PMID:10615129
- Ctla4: ISO from CTD PMID:21802280 | treatment, ISO PMID:23641913
- Hoga1: ISO from ClinVar PMID:17576681
- Vgll2: ISO from CTD PMID:22535842
- Parp1: ISO from CTD PMID:28759004
- Pot1a: ISO from ClinVar PMID:24686846; ISO from CTD PMID:24686849; ISO from ClinVar PMID:28492532
- Blk: ISO from ClinVar PMID:16199547
- Atp13a2: ISO from ClinVar PMID:25741868
- Apex1: ISO from ClinVar; ISO from CTD PMID:16373707
- Fto (FTO alpha-ketoglutarate dependent dioxygenase): ISO from ClinVar; ISO from CTD PMID:23455637
- Dmd: ISO from ClinVar PMID:18583217
- Il2: ISO from CTD PMID:12374674
- Pter: ISO from CTD PMID:22535842
- Egln3: ISO from ClinVar PMID:25741868
- Rps3: ISO from ClinVar; ISO from CTD PMID:22535842
- Acer3: ISO from ClinVar; ISO from CTD PMID:22535842
- Hoxb13: ISO from CTD PMID:17145863
- Eda: ISO from CTD PMID:22535842
- Csf2 (colony stimulating factor 2 (granulocyte-macrophage)): ISO from CTD PMID:11061616
- Sdhd: ISO from CTD PMID:25261935
- Grin2a (glutamate receptor, ionotropic, NMDA2A (epsilon 1)): ISO from CTD PMID:21499247; ISO from ClinVar PMID:21499247
- Hdac3: IMP PMID:24619412
- Zfyve27: ISO from ClinVar PMID:16826525
- Mdm2: ISO from CTD PMID:17210701
- Cubn: ISO from CTD PMID:22535842; ISO from ClinVar PMID:25741868
- Stx17: ISO from CTD PMID:18641652
- Cep164: ISO from ClinVar PMID:25741868
- Taldo1: ISO from ClinVar PMID:25741868
- Nus1: ISO from CTD PMID:22535842
- Eogt: ISO from ClinVar PMID:25741868
- Tsc2: ISO from ClinVar PMID:21309039
- Drap1: ISO from CTD PMID:22535842
- Mir340: ISO from CTD PMID:25043973
- Aldh1a1: ISO from ClinVar; ISO from CTD PMID:31580832
- Cat: IEP PMID:15224238; ISO from ClinVar; ISO PMID:9758419
- Sema3e: ISO from ClinVar PMID:25741868
- Kdm1a: ISO from CTD PMID:29438700
- Map2k1 (mitogen-activated protein kinase kinase 1): ISO from CTD PMID:22197931
- Rpgrip1l (Rpgrip1-like): ISO from ClinVar PMID:18414213
- Cnnm1: ISO from CTD PMID:16778180
- Pmpcb: ISO from ClinVar PMID:28492532
- Dctn1: ISO from ClinVar; ISO from ClinVar PMID:17824900
- Dnmt3a: ISO from ClinVar PMID:24614070
- Pacs2: ISO from ClinVar PMID:25741868
- Pik3ca: ISO from ClinVar PMID:15016963; ISO from ClinVar PMID:15930273
- Ppargc1a: ISO from ClinVar | severity, ISO PMID:23416000
- Aldh7a1: ISO from ClinVar PMID:16199547
- Fdxr: ISO from ClinVar PMID:25741868
- Dcc: ISO from ClinVar; ISO from CTD PMID:22842228
- Fermt3: ISO from ClinVar PMID:28492532
- Clcn4: ISO from ClinVar PMID:25741868
- Rbck1: ISO from ClinVar PMID:17576681
- Usp18: ISO from ClinVar PMID:25741868
- Lgals3: ISO from CTD PMID:23994248
- Gna11 (guanine nucleotide binding protein, alpha 11): ISO from CTD PMID:23432625
- Flcn: ISO from ClinVar PMID:15852235
- Hace1: ISO from ClinVar PMID:25741868
- Nppa (natriuretic peptide type A): ISO from CTD PMID:18004088
- Suclg2 (succinate-Coenzyme A ligase, GDP-forming, beta subunit): ISO from ClinVar PMID:17576681
- Cbs: ISO from CTD PMID:25205294
- Phgdh: ISO from CTD PMID:21804546
- Klrk1: ISO from CTD PMID:17295095
- Junb: treatment, ISO PMID:28976960
- Elp1: ISO from ClinVar PMID:25741868
- Kmt2a (lysine (K)-specific methyltransferase 2A): ISO from ClinVar PMID:28492532
- Epor: ISO from ClinVar; ISO from CTD PMID:21860424
- Arpc2: ISO from ClinVar; ISO PMID:19332774
- Hoxa9 (homeobox A9): ISO from CTD PMID:16778180
- Gper1: severity, ISO PMID:28467693
- Il1rn: ISO PMID:8168095
- Mrpl49: ISO from CTD PMID:22535842
- Cd33: ISO from ClinVar PMID:25741868
- Arl5b: ISO from CTD PMID:22535842
- Lct: ISO from ClinVar PMID:25741868
- Myh9: ISO from ClinVar PMID:25741868
- Dpyd: ISO from ClinVar PMID:10071185
- Rubcn: ISO from ClinVar PMID:25741868
- Col3a1: ISO from ClinVar PMID:25741868
- Tfpi2: ISO from CTD PMID:17372906
- Trrap: ISO from ClinVar; ISO from CTD PMID:21499247
- Il21: treatment, IMP PMID:22477528
- Suz12: ISO from ClinVar; ISO from CTD PMID:25119042
- Slc17a5: ISO from CTD PMID:21499247
- Wdr74: ISO from CTD PMID:22535842
- Prdx2: ISO from ClinVar; ISO from CTD PMID:16778180
- E2f1: ISO from CTD PMID:15574415
- Cpt1c: ISO from ClinVar; ISO from CTD PMID:16778180
- F2rl1: ISO from CTD PMID:17145863
- Bcl2: severity, ISO PMID:8783649
- Dsc1: ISO from CTD PMID:22197931
- Rap1gap: ISO from CTD PMID:19147557; ISO PMID:19147557
- Card9: ISO from ClinVar PMID:25741868
- Fanca (Fanconi anemia, complementation group A): ISO from ClinVar PMID:15643609
- Stk11: ISO from ClinVar PMID:10201537; ISO from ClinVar PMID:10208439; ISO from ClinVar PMID:11668633
